Organism: Mus musculus
Source: miEAA, GO Annotations indirect mature

microRNAs (3):
mmu-miR-20a-5p mmu-miR-155-5p mmu-miR-17-5p

microRNA set: cell proliferation involved in kidney development (GO:0072111)
